# negative regulation of purine nucleotide biosynthetic process (GO:1900372)

Organism: Caenorhabditis elegans
Source: WormEnrichr library GO Biological Process AutoRIF Predicted zscore
Set type: genes predicted for the term from their co-expression with genes already linked to it

Genes (200):
R05G6.10 tpan-1 Y106G6G.2 H01G02.3 ZK265.7 twk-17 flp-4 F54E4.3 unc-58 gpr-158 cah-2 arrd-17 F31E3.2 dop-3 rom-2 irk-1 pqn-18 egl-47 rga-6 ckk-1 sad-1 dop-5 cpx-1 F10E7.9 sphr-1
flp-2 slo-2 kcnl-4 nssp-80 sem-4 nssp-70 B0563.6 F43C9.2 dyf-6 lgc-38 cmk-1 rsbp-1 madd-4 flp-27 nlp-6 glb-18 ras-1 nep-26 gopc-1 clip-1 lgc-39 cpna-5 sue-1 glr-5 C01C4.3
nssp-63 F28E10.1 C53C7.5 inx-1 K06A4.2 tag-180 kcnl-2 acr-19 lim-9 F58B4.6 cal-4 F32B4.5 shk-1 exp-2 nssp-66 T14B4.8 T01G1.2 kvs-1 gar-3 tyra-3 flp-34 sto-2 npr-2 F19C7.8 K02F2.5
F21C10.3 tmem-132 unc-36 pde-4 npr-29 shw-1 unc-4 nlp-71 cnnm-3 T12A7.2 sol-1 mec-9 C34B4.3 C26D10.6 snn-1 snt-4 lgc-58 jnk-1 rab-37 svop-1 Y67A10A.7 pdfr-1 gbb-2 Y42A5A.1 lite-1
unc-1 ser-2 C33A12.4 ncx-4 cka-2 abts-3 snt-3 ptb-1 glb-24 C05D12.7 sto-6 nlp-7 apt-9 F57A8.1 seb-3 npr-18 DH11.5 nhr-1 C06E7.2 npr-25 kvs-2 nlp-8 nca-2 T13H5.1 inpp-1
eat-16 gar-2 npr-3 mps-1 nep-21 D2023.3 H10D18.5 nssp-23 odr-2 pdf-1 Y72A10A.1 cdka-1 cdkl-1 nac-3 nlp-10 rbf-1 dgk-5 F20D6.8 mec-2 T06F4.1 acy-1 rgs-6 arrd-6 lgc-57 nhr-40
nlp-43 avr-14 T10G3.8 che-12 ins-1 unc-80 nlp-1 trpa-2 casy-1 snt-1 unc-41 twk-43 pghm-1 ser-7 ilys-4 F18A11.5 C01G5.25 tig-2 flp-5 R13H7.2 ins-18 nssp-24 unc-47 cle-1 sipa-1
E02A10.3 nlp-99 lin-11 flp-15 M117.1 kin-29 pitp-1 unc-14 T10B10.4 ZC581.9 unc-43 hot-1 scd-2 flp-18 osm-10 AH9.6 plc-1 nlp-9 R13H4.5 kcnl-1 nrx-1 flp-9 nlp-58 K05F1.6 flp-16
